SDCBP (Homo sapiens): relations recorded in MSigDB transcription factor motif sets

SDCBP has its expression controlled by JUN; STAT4; STAT6.